# PHF20 (PHD finger protein 20)

Organism: Homo sapiens
Source: ChEA3 tissue library, endocrine glands
Content: genes co-expressed with the factor in samples of this tissue

Co-expressed genes (300):
HSD17B2, GPRASP3, CTD-2545G14.7, CCDC157, ACTG1P17, SCHIP1, FXN, DAMA-236L13.20, RASL10B, PATE4, DADB-127H9.10, MRPL50P2, HYCC1, RP11-820K3.2, OPA3, TRMT61B, RP11-465B22.3, RPSAP15, RP11-277B15.1, RP11-409K15.1, DEPDC5, ZNF749, MTCO2P15, RP11-570P14.1, RP11-272G22.2,
SLC38A9, C4BPB, TUBB7P, TUBBP10, RPS2P35, POLE3, RP11-972K6.1, HMGN2P27, ERP29P1, RPS2P52, RP4-673D20.3, RP11-555K12.2, SLC17A8, RGPD4, CDC20P1, DAZAP2P1, CDC20, DPF2, RP11-211N8.3, OTX1, PTTG2, RPL29P33, RPSAP17, AC008264.4, ZNF169,
SPDYA, RMI2, OSR2, CDK4P1, RPL21P28, TRPM8, CTD-2192J16.24, KBTBD8, AL022067.1, OTUB2, RP11-196I18.3, HNRNPCP4, RP11-166B2.1, CRYBB2, CSNK2B, ATP7A, MYB, PMS2P5, LRFN1, RPL5P6, ONECUT1, AC009060.2, GMEB1, RP11-509M23.1, A1BG,
MYT1L, RPL21P131, TP53RK, AKR1D1, C2orf80, AC090804.1, TIGD5, CHCHD6, RPL13P2, CCDC28B, HOXA7, ZC3H12B, ANKRD10, MIGA2, NSUN7, ELOCP33, KCTD21, PAG1, RP11-313P13.4, PTTG1, TPSB2, SBSPON, GPR26, EEF1A1P42, SPIN4,
RP11-79P5.3, CTD-2583A14.9, ZNF492, CFAP418, CNGA1, UPK3B, YBEY, GAP43, IMPG2, SYT17, BLOC1S4, CD2BP2, PLA2G4D, USP38, LEAP2, NSUN6, CUL7, FOXD2, CCDC34, STAG1, ENTREP3, NUCLEOLINP1, RP11-254B13.4, GLI4, RP11-104D3.2,
ZFAND4, MTCO3P21, CHRM2, INTS12, PPP2R1B, ZC3H18, UTS2B, LYSET, KCNC2, RP11-864G5.1, RFC2, ZNF335, ACTR3C, LYAR, FDPSP8, GCC1, CHCHD5, NVL, ZNF584, PORCN, CTD-2301A4.1, IL1RAP, RPS7P15, RP11-180P8.5, CDT1,
TBPL2, RP11-560G2.2, ADGRG4, CYP4F22, CPSF3, DCC, EEF1B2P3, HSPE1P11, HDHD3, RPL36AP26, RPUSD4, RPL31P7, APOH, GGTA1P, VSIR, MTHFD2L, TMEM156, ABCC9, INO80, ST20-MTHFS, BANP, MIMS1, KLHL28, IFI35, ZDHHC12,
ELP4, AGPAT4, TRHDE, TACR2, EXTL3, MTX1, ALDH8A1, RP11-745A24.2, MPST, SYDE2, TGFB2, GTSE1, PRC1, RP11-606M12.1, CTD-2026D20.3, CXorf38, WDR12, USP9YP4, SCAND2P, CLUL1, MRPS30, RP11-522B15.6, ZNF396, GPT2, BCAR3,
P4HA3, CHL1, TST, THNSL1, RP11-280O24.3, TMEM126B, RP11-69M1.3, ZNF493, NUDT15, TRIM6, ZNF326, SCML4, LIN37, RP11-597G23.1, AC079753.4, PDF, MIS12, DNAJC24, GINS4, STX1B, TFIP11, AC006386.1, AC012005.1, ZNF774, RBBP5,
TMEM132B, SRRD, DUXAP7, CTC-512J14.7, DHX29, DHRS12, DLAT, ARNT, PDE4C, B9D1, ATP1B4, ZNF239, DDT, ATG9A, CTNNBIP1, C4BPA, WDR97, ZNF780A, COPS7A, SLC61A1, GADD45G, RPL7AP31, BSCL2, RPUSD2, CACNA1G,
MRE11, GPRASP2, RP11-326E7.1, DNAH9, RP11-477G18.1, NFKB1, RP11-209A2.1, PFDN1, VMAC, EEF1A1P38, FAM174C, RP11-364L4.1, ANKUB1, DDX56, PPP1R14A, CMTM7, COMMD8, GPR12, EXOSC3P1, SYNGR1, KLRG1, RP11-6K23.1, TLR6, FNDC10, PCDHA5,
HMGN2P4, GADL1, SRD5A1, CTSW, PDS5B, MAML3, KIAA2012, SENP3-EIF4A1, RP11-393N4.2, ZNF829, MTREX, DPY19L2P2, ZNF417, ZNF551, KLF4, PSMA7, CRYBB2P1, SYT9, ARSB, HSF2, AC068044.1, RAB9A, STMND1, FAM153A, BCL2L15
